# serine c-palmitoyltransferase complex

Organism: Homo sapiens
Source: Harmonizome dataset COMPARTMENTS Text-mining Protein Localization Evidence Scores
Set type: cellular component
Association: protein-cellular component associations from automated text-mining of biomedical literature
Measurement: association by text-mining

An enzyme complex that catalyzes the transfer of a palmitoyl on to serine, forming 3-dehydro-D-sphinganine. (Gene Ontology, GO_0017059)

Genes (22):
STAC3, POPDC1, ENAM, DAG1, UTRN, NCR3, CYP2D6, ASRGL1, FGD1, APBB1, MUSK, CASP8, PDPN, RALA, NEB, DMD, FADD, LRP2, SPTLC2, EZR, LTF, FASLG
